PMC4471824-mmc4.xlsx-Up-Downregulated Genes-Unnamed 13
Homo sapiens, Enrichr library Rummagene signatures

Study: PMC4471824
Set type: gene sets mined from supplementary tables of open-access papers
Resource: https://rummagene.com/

Labelled up (17):
- ANGPTL1 (angiopoietin like 1)
- BCHE (butyrylcholinesterase)
- CPB2 (carboxypeptidase B2)
- DCLK1 (doublecortin like kinase 1)
- FAM13C (family with sequence similarity 13 member C)
- ITGB6 (integrin subunit beta 6)
- KIF21B (kinesin family member 21B)
- KIF5C (kinesin family member 5C)
- MYL9 (myosin light chain 9)
- MYOCD (myocardin)
- PLAAT3 (phospholipase A and acyltransferase 3)
- PLP1 (proteolipid protein 1)
- SLC13A5 (solute carrier family 13 member 5)
- SLC60A1 (solute carrier family 60 member 1)
- THSD7A (thrombospondin type 1 domain containing 7A)
- TMEM100 (transmembrane protein 100)
- TNFSF10 (TNF superfamily member 10)
